ADAMTSL3 (Homo sapiens): relations recorded in curated interaction databases

ADAMTSL3 interacts with CYSRT1 (IntAct/BioGRID) [PMID 32296183]; GLRX3 (IntAct/BioGRID) [PMID 32296183]; KRT40 (IntAct/BioGRID) [PMID 25416956]; KRTAP1-1 (IntAct/BioGRID) [PMID 32296183]; KRTAP10-3 (BioGRID) [PMID 25416956]; KRTAP10-6 (IntAct/BioGRID) [PMID 32296183]; KRTAP10-8 (IntAct/BioGRID) [PMID 25416956, 32296183]; KRTAP12-3 (IntAct/BioGRID) [PMID 32296183]; KRTAP2-3 (IntAct/BioGRID) [PMID 25416956, 32296183]; KRTAP2-4 (IntAct/BioGRID) [PMID 25416956, 32296183]; KRTAP3-2 (IntAct/BioGRID) [PMID 32296183]; KRTAP5-7 (IntAct/BioGRID) [PMID 32296183]; MDFI (IntAct/BioGRID) [PMID 25416956, 32296183]; NOTCH2NLA (IntAct/BioGRID) [PMID 25416956].